# hereditary spastic paraplegia 63

Organism: Mus musculus
Source: Alliance of Genome Resources disease annotations
Evidence codes: IEA electronic annotation

A hereditary spastic paraplegia that has material basis in mutation in the AMPD2 gene on chromosome 1p13.

Associated genes (1):
- Ampd2 (adenosine monophosphate deaminase 2): implicated via orthology, IEA based on AMPD2 (Hsa)

Identifier: DOID:0110814
Synonyms: autosomal recessive spastic paraplegia 63; spastic paraplegia 63; SPG63
Parent terms: is a autosomal recessive disease; is a hereditary spastic paraplegia
